Organism: Homo sapiens
Source: miEAA, miRTarBase mature

microRNAs (23):
hsa-let-7b-5p, hsa-miR-1-3p, hsa-miR-149-5p, hsa-miR-155-5p, hsa-miR-16-5p, hsa-miR-193b-3p, hsa-miR-196a-5p, hsa-miR-200c-3p, hsa-miR-20a-5p, hsa-miR-218-5p, hsa-miR-221-3p, hsa-miR-222-3p, hsa-miR-23a-3p, hsa-miR-23b-3p, hsa-miR-31-5p, hsa-miR-324-5p, hsa-miR-331-3p, hsa-miR-378a-3p, hsa-miR-484, hsa-miR-615-3p, hsa-miR-7-5p, hsa-miR-92a-3p, hsa-miR-92b-3p

microRNA set: FLNA
